Alfuzosin Hydrochloride
Homo sapiens, DSigDB

Evidence: text mining of abstracts

Genes named with it (1):
- GCK (glucokinase): PMID 24454597, 23346485, 21475949, 21031091, 21256572
